Organism: Homo sapiens
Source: Enrichr library PFOCR Pathways 2023
Set type: genes read from a pathway figure of a published paper
Resource: https://pfocr.wikipathways.org/

Genes (9):
- DNAJB6 (DnaJ heat shock protein family (Hsp40) member B6)
- HTT (huntingtin)
- DNAJB12 (DnaJ heat shock protein family (Hsp40) member B12)
- CITED2 (Cbp/p300 interacting transactivator with ED-rich tail 2)
- PPARD (peroxisome proliferator activated receptor delta)
- PPARA (peroxisome proliferator activated receptor alpha)
- TRAF6 (TNF receptor associated factor 6)
- HSP90AB1 (heat shock protein 90 alpha family class B member 1)
- TRAF2 (TNF receptor associated factor 2)

Gene set: PMC3358533 F5
Study: PMC3358533
